C-terminal protein methylation
Candida parapsilosis CDC317, Gene Ontology annotations

The methylation of the C-terminal amino acid of a protein.

Identifier: GO:0006481
Synonyms: C-terminal protein amino acid methylation
Parent terms: is a protein methylation; is a C-terminal protein amino acid modification
Aspect: biological process
Evidence codes: IEA electronic annotation

Genes annotated directly (1):
- CPAR2_603750 (uncharacterized protein): acts upstream of or within, IEA
